protein-arginine deiminase activity
Bos taurus, Gene Ontology annotations

Catalysis of the reaction: H2O + L-arginyl-[protein] = L-citrullyl-[protein] + NH4+, resulting in citrullination of the target protein. This reaction is calcium-dependent.

Identifier: GO:0004668
Parent terms: is a hydrolase activity, acting on carbon-nitrogen (but not peptide) bonds, in linear amidines
Child terms with annotated genes: histone arginine deiminase activity (1)
Aspect: molecular function
Evidence codes: IBA biological aspect of ancestor; IEA electronic annotation

Genes annotated directly (1):
- PADI3 (peptidyl arginine deiminase 3): enables, IEA; IBA

Genes annotated directly: enables, IEA (4):
PADI1 PADI2 PADI4 PADI6
